# Hiatus hernia

Organism: Homo sapiens
Source: Human Phenotype Ontology gene annotations

The presence of a hernia in which the upper part of the stomach, i.e., mainly the gastric cardia protrudes through the diaphragmatic esophageal hiatus.

Genes with this phenotype in their diseases (39):
- ADAMTS2 (ADAM metallopeptidase with thrombospondin type 1 motif 2): Dermatosparaxis Ehlers-Danlos syndrome (ORPHA:1901, very frequent)
- ADAMTSL2 (ADAMTS like 2): Dermatosparaxis Ehlers-Danlos syndrome (ORPHA:1901, very frequent)
- ALDH18A1 (aldehyde dehydrogenase 18 family member A1): hereditary spastic paraplegia 9A (OMIM:601162)
- ATAD1 (ATPase family AAA domain containing 1): Hereditary hyperekplexia (ORPHA:3197, very frequent)
- ATP7A (ATPase copper transporting alpha): Occipital horn syndrome (ORPHA:198, frequent); occipital horn syndrome (OMIM:304150)
- C1R (complement C1r): Ehlers-Danlos syndrome, periodontal type 1 (OMIM:130080, 1/20)
- CAMTA1 (calmodulin binding transcription activator 1): cerebellar dysfunction with variable cognitive and behavioral abnormalities (OMIM:614756, 1/3)
- CHST14 (carbohydrate sulfotransferase 14): Ehlers-Danlos syndrome, musculocontractural type 1 (OMIM:601776)
- COL1A1 (collagen type I alpha 1 chain): Classical Ehlers-Danlos syndrome (ORPHA:287, occasional)
- COL5A1 (collagen type V alpha 1 chain): Classical Ehlers-Danlos syndrome (ORPHA:287, occasional); Multifocal Fibromuscular Dysplasia (OMIM:619329, 1/6)
- COL5A2 (collagen type V alpha 2 chain): Classical Ehlers-Danlos syndrome (ORPHA:287, occasional)
- EXT2 (exostosin glycosyltransferase 2): seizures-scoliosis-macrocephaly syndrome (OMIM:616682, 1/4)
- FBXO22 (F-box protein 22): Tayoun-Maawali syndrome (OMIM:621184, 1/15)
- GLIS3 (GLIS family zinc finger 3): neonatal diabetes mellitus with congenital hypothyroidism (OMIM:610199, occasional)
- GLRA1 (glycine receptor alpha 1): Hereditary hyperekplexia (ORPHA:3197, very frequent)
- GLRB (glycine receptor beta): Hereditary hyperekplexia (ORPHA:3197, very frequent); hyperekplexia 2 (OMIM:614619, 1/1)
- GON7 (GON7 subunit of KEOPS complex): Galloway-Mowat syndrome (ORPHA:2065, frequent)
- GPHN (gephyrin): Hereditary hyperekplexia (ORPHA:3197, very frequent)
- LAGE3 (L antigen family member 3): Galloway-Mowat syndrome (ORPHA:2065, frequent)
- MED12 (mediator complex subunit 12): blepharophimosis - intellectual disability syndrome, MKB type (OMIM:300895, 1/5)
- MYH11 (myosin heavy chain 11): visceral myopathy 2 (OMIM:619350, 5/8)
- NIPBL (NIPBL cohesin loading factor): Cornelia de Lange syndrome 1 (OMIM:122470)
- NUP107 (nucleoporin 107): Galloway-Mowat syndrome (ORPHA:2065, frequent)
- NUP133 (nucleoporin 133): Galloway-Mowat syndrome (ORPHA:2065, frequent)
- OSGEP (O-sialoglycoprotein endopeptidase): Galloway-Mowat syndrome (ORPHA:2065, frequent); Galloway-Mowat syndrome 3 (OMIM:617729)
- PORCN (porcupine O-acyltransferase): focal dermal hypoplasia (OMIM:305600)
- SLC2A10 (solute carrier family 2 member 10): arterial tortuosity syndrome (OMIM:208050); Arterial tortuosity syndrome (ORPHA:3342, occasional)
- SLC6A5 (solute carrier family 6 member 5): Hereditary hyperekplexia (ORPHA:3197, very frequent); hyperekplexia 3 (OMIM:614618, 1/6)
- TCF4 (transcription factor 4): Pitt-Hopkins syndrome (ORPHA:2896, very frequent)
- TGFB3 (transforming growth factor beta 3): Rienhoff syndrome (OMIM:615582, 3/43)
- TNXB (tenascin XB): Ehlers-Danlos syndrome due to tenascin-X deficiency (OMIM:606408)
- TP53RK (TP53 regulating kinase): Galloway-Mowat syndrome (ORPHA:2065, frequent)
- TPRKB (TP53RK binding protein): Galloway-Mowat syndrome (ORPHA:2065, frequent)
- TRAF7 (TNF receptor associated factor 7): cardiac, facial, and digital anomalies with developmental delay (OMIM:618164, 1/42)
- WDR4 (WDR4 tRNA N7-guanosine methyltransferase non-catalytic subunit): Galloway-Mowat syndrome (ORPHA:2065, frequent)
- WDR73 (WD repeat domain 73): Galloway-Mowat syndrome 1 (OMIM:251300); Galloway-Mowat syndrome (ORPHA:2065, frequent)
- YRDC (yrdC N6-threonylcarbamoyltransferase domain containing): Galloway-Mowat syndrome (ORPHA:2065, frequent)
- ZBTB7A (zinc finger and BTB domain containing 7A): macrocephaly, neurodevelopmental delay, lymphoid hyperplasia, and persistent fetal hemoglobin (OMIM:619769, 1/12)
- ZNF699 (zinc finger protein 699): DEGCAGS syndrome (OMIM:619488, 1/13)

Genes in whose patients this phenotype was looked for and not seen (1):
- PPFIA3 (PPFI scaffold protein A3): PPFIA3-related neurodevelopmental disorder (OMIM:621122, 0/3)

Identifier: HP:0002036
Synonyms: Hiatal hernia; Stomach hernia
Parent terms: is a Abnormal stomach morphology; is a Hernia
